Organism: Mus musculus
Source: miEAA, GO Annotations indirect mature

microRNAs (8):
- mmu-miR-3082-5p
- mmu-miR-1195
- mmu-miR-665-3p
- mmu-miR-340-5p
- mmu-miR-3089-5p
- mmu-miR-706
- mmu-miR-804
- mmu-miR-15a-5p

microRNA set: oleoyl-CoA ligase activity (GO:0090434)
